Organism: Drosophila melanogaster
Source: FlyEnrichr library Anatomy GeneRIF Predicted zscore
Set type: genes predicted for the term from their co-expression with genes already linked to it

Genes (13):
AGO1, aPKC, dlg1, EcR, emc, ey, Lar, nmo, Rbfox1, Sema1a, Set1, Toll-6, toy

Set: antennal sense organ
